GO term: troponin I binding
Species: Gallus gallus
Database: Gene Ontology annotations
Description: Binding to troponin I, the inhibitory subunit of the troponin complex.
Identifier: GO:0031013
Parent terms: is a cytoskeletal protein binding
Aspect: molecular function
Evidence codes: IBA biological aspect of ancestor; IEA electronic annotation

Genes annotated directly (4):
- RCAN3 (RCAN family member 3): enables, IEA
- TNNC1 (troponin C1, slow skeletal and cardiac type): enables, IBA
- TNNT2 (troponin T2, cardiac type): enables, IBA; IEA
- TNNT3 (troponin T3, fast skeletal type): enables, IBA
